Organism: Mus musculus
Source: Alliance of Genome Resources disease annotations
Evidence codes: IEA electronic annotation

Associated genes (2):
- Mag (myelin-associated glycoprotein): marker via orthology, IEA based on Mag (Rno)
- Uck1 (uridine-cytidine kinase 1): marker via orthology, IEA based on Uck1 (Rno)

Further genes annotated to more specific terms (2):
- Comp (cartilage oligomeric matrix protein)
- Ttr (transthyretin)

Disease: nerve compression syndrome
Mechanical compression of nerves or nerve roots from internal or external causes. These may result in a conduction block to nerve impulses (due to MYELIN SHEATH dysfunction) or axonal loss. The nerve and nerve sheath injuries may be caused by ISCHEMIA; INFLAMMATION; or a direct mechanical effect.
Identifier: DOID:573
Synonyms: entrapment neuropathies; entrapment neuropathy; external nerve compression syndromes; internal nerve compression syndromes; nerve compression syndromes; nerve entrapment
Parent terms: is a syndrome; is a peripheral nervous system disease
Child terms with annotated genes: carpal tunnel syndrome (2)
